# Large_intestine

Organism: Homo sapiens
Source: Enrichr library Jensen TISSUES
Set type: genes or proteins expressed in a tissue or cell type
Resource: http://tissues.jensenlab.org/

Genes (20):
- ATP12A (ATPase H+/K+ transporting non-gastric alpha2 subunit)
- ATP4A (ATPase H+/K+ transporting subunit alpha)
- DIABLO (diablo IAP-binding mitochondrial protein)
- ERCC1 (ERCC excision repair 1, endonuclease non-catalytic subunit)
- GAST (gastrin)
- HPGD (15-hydroxyprostaglandin dehydrogenase)
- HSA-MIR-143-3P
- HSA-MIR-145-5P
- MGMT (O-6-methylguanine-DNA methyltransferase)
- MLN (motilin)
- MSH3 (mutS homolog 3)
- PIK3CA (phosphatidylinositol-4,5-bisphosphate 3-kinase catalytic subunit alpha)
- PROM1 (prominin 1)
- REEP5 (receptor accessory protein 5)
- SCT (secretin)
- SIL1 (SIL1 nucleotide exchange factor)
- SLC10A2 (solute carrier family 10 member 2)
- TNFRSF10B (TNF receptor superfamily member 10b)
- TNFSF10 (TNF superfamily member 10)
- ZEB1 (zinc finger E-box binding homeobox 1)
